Disease: nemaline myopathy 7
Species: Xenopus laevis
Database: Alliance of Genome Resources disease annotations
Description: A nemaline myopathy characterized by very early onset of hypotonia and delayed motor development that has material basis in homozygous mutation in the CFL2 gene on chromosome 14q13.
Identifier: DOID:0110934
Synonyms: NEM7; nemaline myopathy 7, autosomal recessive
Parent terms: is a autosomal recessive disease; is a nemaline myopathy
Evidence codes: IEA electronic annotation

Associated genes (2):
- cfl2.L (cofilin 2 (non-muscle) L homeolog): implicated via orthology, IEA based on CFL2 (Hsa)
- cfl2.S (cofilin 2 (non-muscle) S homeolog): implicated via orthology, IEA based on CFL2 (Hsa)
